Organism: Homo sapiens
Source: Enrichr library DSigDB
Set type: genes related to a drug: targets, kinase assay hits, perturbation signatures and literature links
Resource: http://tanlab.ucdenver.edu/DSigDB/DSigDBv1.0/

Genes (15):
- CHRM1 (cholinergic receptor muscarinic 1)
- CHRM4 (cholinergic receptor muscarinic 4)
- CHRM5 (cholinergic receptor muscarinic 5)
- CHRNA2 (cholinergic receptor nicotinic alpha 2 subunit)
- DRD1 (dopamine receptor D1)
- DRD2 (dopamine receptor D2)
- MCOLN3 (mucolipin TRP cation channel 3)
- MRGPRX1 (MAS related GPR family member X1)
- NPY1R (neuropeptide Y receptor Y1)
- NPY2R (neuropeptide Y receptor Y2)
- SLC5A7 (solute carrier family 5 member 7)
- TNNC1 (troponin C1, slow skeletal and cardiac type)
- TNNI3 (troponin I3, cardiac type)
- TNNT2 (troponin T2, cardiac type)
- TRHR (thyrotropin releasing hormone receptor)

Gene set: ACETYLCHOLINE CHLORIDE TTD 00001569
